ZNF140 (zinc finger protein 140)
Homo sapiens, ChEA3 tissue library, upper GI

Content: genes co-expressed with the factor in samples of this tissue

Co-expressed genes (300):
PABPC1P4, SLCO5A1, RELT, FNTA, NPPA, RP11-167N24.3, AC213203.1, TRIM26BP, MRPL35P2, IQANK1, ERCC8, ADAM20, AC007875.2, RP11-308D16.2, RP11-1070B7.1, RPL23AP2, RPSAP41, IL12A, SMIM35, STARD5, SLC7A4, ELOA, STRIP1, GABPA, LILRA1,
ORAI3, ZNF805, RPL13P6, CADM3, SRA1, ZNF512, ZCCHC18, OR2A1, AC007283.4, VPS11, OR2A4, THTPA, PLGLB2, RP11-141C7.2, ATP8A2P1, PGAM2, HSPE1P27, FIGNL2, ARHGEF25, ABHD16A, RP1-37E16.12, AC005776.1, RAET1G, CTTNBP2NL, YTHDF3,
CSPG4P10, KNG1, RSU1P3, SCAMP1, RP11-697N18.3, HSFY2, CHST4, SPNS1, KBTBD11-OT1, PRDM11, RP11-478C6.6, CAPN3, UGT2B4, ELOVL3, PPP1R2, C1QTNF3-AMACR, COLEC11, KIZ, TTN, RP11-255H23.2, NEURL4, AF011889.5, MYOM3, PSPC1P1, CSPG4P11,
LINC02881, CSPG4P5, RPS9P1, SLC35G2, RBBP4P2, RP11-686G8.1, OR2A42, TIMM23B, AC090958.5, PRSS51, RP11-495P10.10, ANKRD18CP, UHRF2P1, AL365273.1, MYH7, PEX1, KRT18P7, FGL1, ANKRD20A17P, CTC-250P20.2, KRCC1, RP11-885B4.2, RP11-50E11.2, TMSB4XP6, LEF1,
RP11-403I13.4, FDPSP7, OR5BK1P, RBMY2CP, RBMY2DP, UBE2CP1, RP11-404P21.9, RP11-141C7.5, AP005242.1, MRPS6P2, MED28P7, RP11-403I13.9, RP5-1173I20.1, AGAP13P, RP11-84A14.6, C8B, OR1H1P, RBMY2BP, RP11-69H7.2, CYP4A26P, MYBPC1, C5orf67, TRIM17, AQP2, RP11-369J21.13,
RP11-1036E20.7, CH17-478G19.2, CLDN34, CTD-2285G11.1, PPP1R2P1, PPP1R8P1, UBE2L4, RP11-132M7.2, ORM1, RP11-702H23.2, GPR79P, SLX1B, AC007272.3, UBE2L2, HCG22, SAA4, AL450992.6, RP11-645C24.4, AC010642.2, RP11-58C22.1, ACOT6, AC096579.13, ADAM21, AC068279.3, RP11-1221G12.2,
RP11-193F5.4, TRBV27, RP11-23J9.6, AC003958.1, KRT41P, OR52V1P, CTD-2547E10.6, RP11-15B24.3, SNX18P26, PRR13P1, TRGV2, OR6E1P, RP11-392E22.5, PCBP2P1, SYT14P1, MT1DP, SIGLEC22P, DPPA2P4, IGKJ1, RP11-96A1.4, RP11-690I21.3, TSSK1B, IGKJ2, DPYS, RP11-508N22.9,
RP11-119F19.4, RP11-274B21.13, PFN1P10, RP11-23J9.7, AC114737.3, UMOD, XXBAC-BPG32J3.20, PARP4P3, KRT37, SAA2-SAA4, CACNA1S, KRTAP5-2, HHATL, NBPF5P, TRGV1, GRIFIN, WHR1B, LDHAL6B, TUBA3E, RP3-511B24.5, REG3G, OR2C3, CYP4F25P, PDPR, RP11-100G15.12,
RP11-231I13.2, IGKJ4, RNY4P13, RPL29P23, RP3-465N24.5, PDZK1P1, PGBD4P3, CATSPERZ, KRT18P60, UOX, RP11-403P17.5, NUP210P3, CPO, FAM25BP, RP1-172N19.1, RP11-303G3.6, AC027682.1, TPBGL, AP002884.2, OOSP1, RP4-777O23.3, GS1-259H13.13, AC131097.4, RBMY2AP, TSSK2,
GCSHP3, DEFB109B, RP11-403F21.4, RP11-848G14.2, OR5BT1P, RP11-73B2.6, ANTXRLP1, GJA5, RP11-55J15.2, AC073464.7, VWFP1, BP-2171C21.2, NBPF7P, IFITM4P, AC010547.9, LDC1P, BMS1P3, TUBA3D, RP11-402G3.5, EIF4BP2, IMPA1P1, BMPR1A, RP11-343C2.9, HMGN2P28, SFTA3,
AC015688.3, PARG, PRSS44P, NDUFV2P1, ZP3RP, OR10AB1P, UBE2Q2P11, HSD3BP5, FRG2KP, BMS1P7, TRGV4, XXBAC-BPG181B23.6, RP11-192N10.2, RNF2P1, RP11-236F9.2, OR8T1P, DUXAP8, SPTLC1P1, MYH2, AC018804.6, CTD-2575K13.6, AC055876.1, RP13-228J13.10, RPL23AP1, DRC11L,
GKN3P, RP11-157L3.6, HMGN2P35, ANTXRL, AC144568.4, OR7E28P, SPATA20P1, TP53TG3D, IGHGP, HPD, RP11-12A20.11, TRGV5, SIGLEC6, MT1CP, CDRT15, RP11-65N13.6, RP11-262H14.11, RP11-119J18.1, AC007389.1, RP11-506K19.1, SLC6A21P, FAM187B2P, NIPA2P1, KCNK4, SPDYE18
